Organism: Homo sapiens
Source: Enrichr library BioPlex 2017
Set type: proteins that physically interact with the named protein or belong to its complex
Resource: http://bioplex.hms.harvard.edu/

Genes (10):
BIRC7, HIF1AN, MCC, NFKB1, NFKB2, NFKBIA, POLR1E, REL, RELA, TBP

Gene list: NFKBIB
